DDX1 (Homo sapiens): relations recorded in curated interaction databases

DDX1 interacts with ABCE1 (BioGRID) [PMID 35831314]; ABCF1 (BioGRID) [PMID 22863883]; ACE2 (BioGRID) [PMID 36057605]; ACTC1 (BioGRID) [PMID 30890647]; ADARB1 (BioGRID) [PMID 32433965]; AGR2 (BioGRID) [PMID 30575818]; AHCY (IntAct) [PMID 28877994]; ALDH18A1 (BioGRID) [PMID 22939629]; ALDH9A1 (BioGRID) [PMID 35831314]; ANKS6 (IntAct/BioGRID) [PMID 27173435]; APP (BioGRID) [PMID 21832049]; AR (BioGRID) [PMID 35785414]; ARHGAP24 (BioGRID) [PMID 36168627]; ARHGEF16 (BioGRID) [PMID 35831314]; ARIH1 (BioGRID) [PMID 27565346]; ARRB2 (IntAct/BioGRID) [PMID 17620599]; ASXL2 (BioGRID) [PMID 36180891]; ASXL3 (BioGRID) [PMID 36180891]; ATF1 (BioGRID) [PMID 25192599, 35831314]; ATG16L1 (BioGRID) [PMID 30196744]; ATM (BioGRID) [PMID 18710941]; ATXN2 (BioGRID) [PMID 29395067]; AURKB (BioGRID) [PMID 31586073]; BAG1 (BioGRID) [PMID 34428256]; BAG3 (BioGRID) [PMID 35066290].
DDX1 interacts with BAP1 (BioGRID) [PMID 35446349]; BIRC3 (BioGRID) [PMID 30948266]; BMI1 (IntAct) [PMID 34316702]; BRCA1 (BioGRID) [PMID 26831064]; BRD4 (BioGRID) [PMID 32416067]; BRD7 (BioGRID) [PMID 30940648]; BTF3 (BioGRID) [PMID 33644029]; BTRC (BioGRID) [PMID 36199071]; BYSL (BioGRID) [PMID 35271311]; C2orf49 (BioGRID) [PMID 22939629, 29395067, 33961781, 35831314]; CAND1 (IntAct/BioGRID) [PMID 21145461]; CAPZB (BioGRID) [PMID 35271311]; CARMIL1 (BioGRID) [PMID 35831314]; CCNF (BioGRID) [PMID 36114006]; CD247 (IntAct) [PMID 24502978]; CDK2 (BioGRID) [PMID 21319273]; CEP63 (IntAct) [PMID 35709258]; CFTR (IntAct) [PMID 29924966, 36012204]; CHD3 (BioGRID) [PMID 28977666]; CHD4 (BioGRID) [PMID 28977666]; CHMP2A (BioGRID) [PMID 35831314]; CIC (BioGRID) [PMID 29844126]; CIT (BioGRID) [PMID 31586073]; CLEC14A (BioGRID) [PMID 23979707]; CLNS1A (BioGRID) [PMID 35271311].
DDX1 interacts with COMMD3 (IntAct/BioGRID) [PMID 30833792]; COPS5 (IntAct/BioGRID) [PMID 21145461]; CPEB4 (BioGRID) [PMID 29395067]; CSAG1 (IntAct) [PMID 32761762]; CSAG2 (IntAct) [PMID 32761762]; CSAG3 (IntAct) [PMID 32761762]; CSNK1A1 (BioGRID) [PMID 29593330]; CSTF2 (BioGRID/HPRD) [PMID 11598190, 22939629]; CTNNB1 (BioGRID) [PMID 16230076, 27684187]; CTTN (IntAct) [PMID 28877994]; CUL1 (IntAct/BioGRID) [PMID 21145461, 29395067]; CUL2 (IntAct/BioGRID) [PMID 21145461]; CUL3 (IntAct/BioGRID) [PMID 21145461, 35563538]; CUL4A (BioGRID) [PMID 32235678]; CUL4B (IntAct/BioGRID) [PMID 21145461]; CUL5 (IntAct/BioGRID) [PMID 21145461]; CUL7 (BioGRID) [PMID 24711643]; DAZL (BioGRID) [PMID 29395067]; DBT (IntAct/BioGRID) [PMID 30021884]; DCUN1D1 (IntAct/BioGRID) [PMID 21145461]; DDRGK1 (BioGRID) [PMID 32807901]; DDX17 (BioGRID) [PMID 35831314]; DDX3X (BioGRID) [PMID 29395067, 35831314]; DDX5 (BioGRID) [PMID 35831314]; DDX6 (IntAct) [PMID 26184334].
DDX1 interacts with DHX15 (BioGRID) [PMID 35831314]; DHX9 (BioGRID) [PMID 22863883]; DIAPH2 (BioGRID) [PMID 35831314]; DICER1 (IntAct) [PMID 21858095]; DIMT1 (BioGRID) [PMID 27684187]; DISC1 (IntAct/BioGRID) [PMID 29961565]; DLD (IntAct/BioGRID) [PMID 29128334]; DLGAP4 (BioGRID) [PMID 35831314]; DOT1L (BioGRID) [PMID 35850772]; DPF2 (BioGRID) [PMID 28533407]; DYNC1H1 (BioGRID) [PMID 22863883]; DYNC1I2 (BioGRID) [PMID 22863883]; DYRK2 (IntAct/BioGRID) [PMID 32707033]; ECPAS (BioGRID) [PMID 26344197]; EDC4 (BioGRID) [PMID 22863883]; EEF1A1 (BioGRID) [PMID 22939629, 26344197]; EFTUD2 (BioGRID) [PMID 28515276]; EIF2B2 (BioGRID) [PMID 22863883]; EIF2B3 (BioGRID) [PMID 22863883]; EIF2S1 (BioGRID) [PMID 22939629]; EIF3F (BioGRID) [PMID 31527668]; EIF3K (BioGRID) [PMID 22863883]; EIF4B (BioGRID) [PMID 29228324]; EIF4EBP1 (BioGRID) [PMID 26344197]; EIF4ENIF1 (BioGRID) [PMID 34133714].
DDX1 interacts with EP300 (BioGRID) [PMID 33742100]; ERCC6 (BioGRID) [PMID 26030138]; ESR1 (BioGRID) [PMID 20348541]; EWSR1 (BioGRID) [PMID 35831314]; EZH2 (BioGRID) [PMID 36517590]; FAM98A (IntAct/BioGRID) [PMID 26344197, 28040436, 29395067, 29992460, 33961781]; FAM98B (IntAct/BioGRID) [PMID 22939629, 24608264, 26344197, 33961781, 35831314]; FAM98C (BioGRID) [PMID 29395067, 33961781]; FBP1 (BioGRID) [PMID 32041737]; FBXO42 (BioGRID) [PMID 29395067, 36129980]; FBXW7 (BioGRID) [PMID 33658012]; FERMT2 (BioGRID) [PMID 35831314]; FGA (BioGRID) [PMID 33961781]; FGB (BioGRID) [PMID 33961781]; FGFR1OP2 (BioGRID) [PMID 22939629]; FGG (BioGRID) [PMID 33961781]; FKBP3 (BioGRID) [PMID 22863883]; FKBP5 (BioGRID) [PMID 35831314]; FLII (BioGRID) [PMID 22863883]; FN1 (IntAct/BioGRID) [PMID 19738201]; FNDC3A (BioGRID) [PMID 32963011]; FUBP3 (BioGRID) [PMID 29395067]; FUS (IntAct/BioGRID) [PMID 25192599, 27460707, 35831314]; FXR1 (BioGRID) [PMID 29395067]; FXR2 (BioGRID) [PMID 29395067].
DDX1 interacts with G3BP1 (BioGRID) [PMID 26777405]; GABARAP (IntAct) [PMID 20562859]; GABARAPL1 (IntAct) [PMID 20562859]; GABARAPL2 (IntAct) [PMID 20562859]; GATA4 (BioGRID) [PMID 35182466]; GEMIN5 (BioGRID) [PMID 22939629]; GFUS (BioGRID) [PMID 26344197]; GLDC (BioGRID) [PMID 34244482]; GLI1 (BioGRID) [PMID 31462707]; GRPEL2 (BioGRID) [PMID 35831314]; GRWD1 (BioGRID) [PMID 29991511]; H2AC4 (BioGRID) [PMID 27248496]; H2AC8 (BioGRID) [PMID 27248496]; H2BC3 (BioGRID) [PMID 27248496]; H4C1 (BioGRID) [PMID 27248496]; H4C11 (BioGRID) [PMID 27248496]; H4C12 (BioGRID) [PMID 27248496]; H4C13 (BioGRID) [PMID 27248496]; H4C14 (BioGRID) [PMID 27248496]; H4C15 (BioGRID) [PMID 27248496]; H4C16 (BioGRID) [PMID 27248496]; H4C2 (BioGRID) [PMID 27248496]; H4C3 (BioGRID) [PMID 27248496]; H4C4 (BioGRID) [PMID 27248496]; H4C5 (BioGRID) [PMID 27248496].
DDX1 interacts with H4C6 (BioGRID) [PMID 27248496]; H4C8 (BioGRID) [PMID 27248496]; H4C9 (BioGRID) [PMID 27248496]; HAS1 (BioGRID) [PMID 22939629]; HDAC1 (IntAct/BioGRID) [PMID 27173435]; HDAC2 (BioGRID) [PMID 30737378]; HDAC5 (BioGRID) [PMID 21081666]; HDAC6 (BioGRID) [PMID 23703321, 35676659]; HDGF (IntAct/BioGRID) [PMID 21907836]; HERC2 (BioGRID) [PMID 29511261]; HEXIM1 (BioGRID) [PMID 22939629, 29845934]; HMCN1 (BioGRID) [PMID 22939629]; HNRNPA1 (BioGRID) [PMID 22446626, 22939629, 25324306]; HNRNPA2B1 (BioGRID) [PMID 22863883]; HNRNPD (BioGRID) [PMID 22939629]; HNRNPDL (BioGRID) [PMID 35831314]; HNRNPH1 (BioGRID) [PMID 35831314]; HNRNPH2 (IntAct/BioGRID) [PMID 26496610]; HNRNPK (BIND/BioGRID/HPRD) [PMID 12183465]; HNRNPM (BioGRID) [PMID 22863883, 22939629, 35831314]; HNRNPU (BioGRID) [PMID 22863883, 35831314]; HNRNPUL1 (BioGRID) [PMID 35831314]; HSCB (IntAct) [PMID 28380382]; HSF1 (BioGRID) [PMID 36339263]; HSPA1A (BioGRID) [PMID 22939629].
DDX1 interacts with HSPA1B (BioGRID) [PMID 22939629]; HSPA7 (BioGRID) [PMID 22939629]; HSPA8 (BioGRID) [PMID 27684187]; HUWE1 (BioGRID) [PMID 25147182]; IDE (BioGRID) [PMID 35831314]; IFI16 (BioGRID) [PMID 31665637]; IGF2BP1 (BioGRID) [PMID 29395067]; IGF2BP2 (BioGRID) [PMID 29395067, 35831314]; IGF2BP3 (BioGRID) [PMID 22863883]; ILF2 (BioGRID) [PMID 22863883, 35831314]; ILF3 (BioGRID) [PMID 35831314]; ISG15 (BioGRID) [PMID 33024031]; ITFG1 (BioGRID) [PMID 25437307]; ITGA4 (BioGRID) [PMID 22623428]; JUN (IntAct) [PMID 25609649]; KAT6A (BioGRID) [PMID 36180891]; KATNAL2 (BioGRID) [PMID 22939629]; KDF1 (BioGRID) [PMID 32239614]; KIF14 (BioGRID) [PMID 31586073]; KIF20A (BioGRID) [PMID 31586073]; KIF23 (BioGRID) [PMID 31586073]; KLF4 (IntAct/BioGRID) [PMID 35140242]; KRT18 (BioGRID) [PMID 22863883]; LARP4B (BioGRID) [PMID 29395067]; LGALS9 (BioGRID) [PMID 31995728].
DDX1 interacts with LIN28A (IntAct) [PMID 34816099]; LMAN1 (BioGRID) [PMID 29395067]; LMBR1L (BioGRID) [PMID 31073040]; LRFN4 (IntAct) [PMID 22677168]; LRRFIP1 (BioGRID) [PMID 22863883]; LRRK2 (IntAct) [PMID 31046837]; LSM12 (BioGRID) [PMID 29395067]; LSM14A (BioGRID) [PMID 22939629]; LUZP4 (BioGRID) [PMID 25662211]; MAEL (BioGRID) [PMID 24189637]; MAP1B (BioGRID) [PMID 35777956]; MAP1LC3A (IntAct) [PMID 20562859]; MAP1LC3B (IntAct) [PMID 20562859]; MAPK13 (IntAct) [PMID 19135240]; MAPKAPK3 (BioGRID) [PMID 35831314]; MAPT (IntAct) [PMID 26269332, 35063084]; MARK3 (IntAct/BioGRID) [PMID 32707033]; MATR3 (BioGRID) [PMID 29511296]; MAX (BIND) [PMID 12808131]; MCCC1 (BioGRID) [PMID 22939629]; MCM2 (BioGRID) [PMID 25963833]; MEN1 (BioGRID) [PMID 35850772]; METTL14 (IntAct/BioGRID) [PMID 29507755]; MEX3B (BioGRID) [PMID 29395067]; MIR1-1 (BioGRID) [PMID 28431233].
DDX1 interacts with MIR1-2 (BioGRID) [PMID 28431233]; MIR106A (BioGRID) [PMID 28431233]; MIR106B (BioGRID) [PMID 28431233]; MIR107 (BioGRID) [PMID 28431233]; MIR10B (BioGRID) [PMID 28431233]; MIR122 (BioGRID) [PMID 28431233]; MIR128-1 (BioGRID) [PMID 28431233]; MIR128-2 (BioGRID) [PMID 28431233]; MIR138-1 (BioGRID) [PMID 28431233]; MIR138-2 (BioGRID) [PMID 28431233]; MIR140 (BioGRID) [PMID 28431233]; MIR141 (BioGRID) [PMID 28431233]; MIR143 (BioGRID) [PMID 28431233]; MIR145 (BioGRID) [PMID 28431233]; MIR155 (BioGRID) [PMID 28431233]; MIR15A (BioGRID) [PMID 28431233]; MIR15B (BioGRID) [PMID 28431233]; MIR16-1 (BioGRID) [PMID 28431233]; MIR16-2 (BioGRID) [PMID 28431233]; MIR17 (BioGRID) [PMID 28431233]; MIR18A (BioGRID) [PMID 28431233]; MIR18B (BioGRID) [PMID 28431233]; MIR199A1 (BioGRID) [PMID 28431233]; MIR199A2 (BioGRID) [PMID 28431233]; MIR19A (BioGRID) [PMID 28431233].
DDX1 interacts with MIR19B1 (BioGRID) [PMID 28431233]; MIR19B2 (BioGRID) [PMID 28431233]; MIR200A (BioGRID) [PMID 28431233]; MIR200B (BioGRID) [PMID 28431233]; MIR200C (BioGRID) [PMID 28431233]; MIR205 (BioGRID) [PMID 28431233]; MIR206 (BioGRID) [PMID 28431233]; MIR20A (BioGRID) [PMID 28431233]; MIR20B (BioGRID) [PMID 28431233]; MIR21 (BioGRID) [PMID 28431233]; MIR214 (BioGRID) [PMID 28431233]; MIR221 (BioGRID) [PMID 28431233]; MIR222 (BioGRID) [PMID 28431233]; MIR25 (BioGRID) [PMID 28431233]; MIR29A (BioGRID) [PMID 28431233]; MIR29B1 (BioGRID) [PMID 28431233]; MIR29B2 (BioGRID) [PMID 28431233]; MIR29C (BioGRID) [PMID 28431233]; MIR31 (BioGRID) [PMID 28431233]; MIR34A (BioGRID) [PMID 28431233]; MIR34B (BioGRID) [PMID 28431233]; MIR34C (BioGRID) [PMID 28431233]; MIR363 (BioGRID) [PMID 28431233]; MIR429 (BioGRID) [PMID 28431233]; MIR451A (BioGRID) [PMID 28431233].
DDX1 interacts with MIR7-2 (BioGRID) [PMID 28431233]; MIR7-3 (BioGRID) [PMID 28431233]; MIR9-1 (BioGRID) [PMID 28431233]; MIR9-2 (BioGRID) [PMID 28431233]; MIR9-3 (BioGRID) [PMID 28431233]; MIR92A1 (BioGRID) [PMID 28431233]; MIR92A2 (BioGRID) [PMID 28431233]; MIR93 (BioGRID) [PMID 28431233]; MIR98 (BioGRID) [PMID 28431233]; MIRLET7A1 (BioGRID) [PMID 28431233]; MIRLET7A2 (BioGRID) [PMID 28431233]; MIRLET7A3 (BioGRID) [PMID 28431233]; MIRLET7B (BioGRID) [PMID 28431233]; MIRLET7C (BioGRID) [PMID 28431233]; MIRLET7D (BioGRID) [PMID 28431233]; MIRLET7E (BioGRID) [PMID 28431233]; MIRLET7F1 (BioGRID) [PMID 28431233]; MIRLET7F2 (BioGRID) [PMID 28431233]; MIRLET7G (BioGRID) [PMID 28431233]; MIRLET7I (BioGRID) [PMID 28431233]; MOB3C (BioGRID) [PMID 37536630]; MRE11 (BioGRID) [PMID 18710941, 22863883]; MST1R (IntAct/BioGRID) [PMID 35384245]; MYC (BIND/IntAct/BioGRID) [PMID 12808131, 17314511, 29467282, 35013218, 36424410]; MYCN (BioGRID) [PMID 35013218].
DDX1 interacts with NAPA (IntAct) [PMID 28877994]; NAPG (IntAct) [PMID 28877994]; NBN (BioGRID) [PMID 18710941]; NCBP1 (IntAct) [PMID 32960270]; NCBP3 (IntAct) [PMID 32960270]; NDN (IntAct/BioGRID) [PMID 32529326]; NDRG1 (IntAct/BioGRID/HPRD) [PMID 17220478]; NEDD8 (IntAct/BioGRID) [PMID 21145461]; NEK7 (IntAct/BioGRID) [PMID 32707033]; NELFB (BioGRID) [PMID 22863883]; NFX1 (BioGRID) [PMID 31059266]; NME7 (IntAct/BioGRID) [PMID 21988832]; NMT1 (BioGRID) [PMID 22863883]; NPM1 (IntAct/BioGRID) [PMID 26496610]; NR2C2 (BioGRID) [PMID 30463901]; NTRK1 (BioGRID) [PMID 25921289]; NUAK1 (IntAct/BioGRID) [PMID 32707033]; NUFIP2 (BioGRID) [PMID 29395067]; NUP133 (BioGRID) [PMID 22939629]; NUP35 (BioGRID) [PMID 32344865]; NUPR1 (BioGRID) [PMID 32780723]; OBSL1 (BioGRID) [PMID 24711643]; ODF2 (IntAct) [PMID 35709258]; OXSR1 (BioGRID) [PMID 35831314]; PAK4 (IntAct) [PMID 29100370].
DDX1 interacts with PCBP1 (BioGRID) [PMID 27684187]; PDCD6 (BioGRID) [PMID 22863883]; PHB1 (BioGRID) [PMID 27025967]; PHGDH (IntAct) [PMID 28877994]; PICALM (BioGRID) [PMID 26344197]; PIH1D1 (BioGRID) [PMID 28515276]; PITRM1 (BioGRID) [PMID 35831314]; PLA2G4A (IntAct/BioGRID) [PMID 30021884]; PLEKHA4 (BioGRID) [PMID 31091453]; PLEKHA7 (IntAct) [PMID 28877994]; PLOD1 (BioGRID) [PMID 22939629]; PLOD3 (BioGRID) [PMID 22939629]; PLS3 (BioGRID) [PMID 35831314]; PMVK (BioGRID) [PMID 35831314]; POLR1C (BioGRID) [PMID 22863883]; POP1 (BioGRID) [PMID 22939629]; PPP1CA (BioGRID) [PMID 22939629]; PPP1R8 (BioGRID) [PMID 26344197]; PPP6C (BioGRID) [PMID 27684187]; PPT1 (BioGRID) [PMID 26217791]; PRC1 (BioGRID) [PMID 31586073]; PRKN (BioGRID) [PMID 35256949, 35509820]; PRMT1 (BioGRID) [PMID 34728620]; PRMT8 (BioGRID) [PMID 18320585]; PSMA3 (BioGRID) [PMID 22079093].
DDX1 interacts with PSPC1 (BioGRID) [PMID 35271311]; PTEN (BioGRID) [PMID 31685992]; PTPRF (BioGRID) [PMID 35831314]; PUM1 (BioGRID) [PMID 29395067]; PXN (BIND) [PMID 15163412]; PYGB (BioGRID) [PMID 35831314]; QARS1 (BioGRID) [PMID 22863883]; QRICH1 (BioGRID) [PMID 35831314]; R3HDM2 (BioGRID) [PMID 29395067]; RAD18 (BioGRID) [PMID 31076518]; RAD50 (BioGRID) [PMID 18710941]; RALY (BioGRID) [PMID 35831314]; RANBP9 (BioGRID) [PMID 22939629]; RARA (BioGRID) [PMID 26496610]; RAVER1 (BioGRID) [PMID 26344197]; RBM39 (BioGRID) [PMID 28302793]; RBM4 (BioGRID) [PMID 22939629]; RBMS1 (BioGRID) [PMID 29395067]; RC3H1 (BioGRID) [PMID 22939629, 30209976]; RC3H2 (BioGRID) [PMID 30209976]; RCHY1 (BioGRID) [PMID 34091597]; RECQL4 (BioGRID) [PMID 29229926]; RELA (HPRD) [PMID 19058135]; RELB (IntAct) [PMID 14743216]; RFC2 (BioGRID) [PMID 22863883].
DDX1 interacts with RFC4 (BioGRID) [PMID 22863883]; RFX3 (IntAct/BioGRID) [PMID 27173435]; RHOA (BioGRID) [PMID 22939629]; RIF1 (BioGRID) [PMID 28544931]; RIN3 (IntAct/BioGRID) [PMID 32552912]; RIOK1 (BioGRID) [PMID 21081503]; RNF168 (BioGRID) [PMID 22939629]; RNF4 (BioGRID) [PMID 32521226]; RPA1 (BioGRID) [PMID 24332808]; RPA2 (BioGRID) [PMID 22939629, 24332808]; RPA3 (BioGRID) [PMID 24332808]; RPL10 (IntAct/BioGRID) [PMID 26496610]; RPL26L1 (BioGRID) [PMID 22863883]; RPL27 (BioGRID) [PMID 22863883]; RPN1 (IntAct) [PMID 28877994]; RPRD1B (IntAct) [PMID 28877994]; RPS16 (BioGRID) [PMID 35271311]; RPS6KB2 (BioGRID) [PMID 25324306]; RPSA (IntAct) [PMID 28877994]; RRBP1 (IntAct) [PMID 28877994]; RSPRY1 (IntAct) [PMID 28877994]; RTCB (IntAct/BioGRID) [PMID 22863883, 22939629, 24608264, 24981860, 26344197, 27173435 and 5 more]; RTRAF (IntAct/BioGRID) [PMID 22863883, 22939629, 24608264, 26344197, 29395067, 30021884 and 2 more]; RUNX1 (BioGRID) [PMID 28533407]; RYBP (IntAct) [PMID 34316702].
DDX1 interacts with SAFB (IntAct) [PMID 28877994]; SAP30BP (BioGRID) [PMID 22939629]; SCARB2 (BioGRID) [PMID 22939629]; SCARNA22 (BioGRID) [PMID 22751105]; SCYL1 (IntAct/BioGRID) [PMID 32707033]; SDC4 (IntAct) [PMID 28877994]; SDHA (IntAct/BioGRID) [PMID 29128334]; SEC13 (IntAct) [PMID 28877994]; SEC23A (IntAct) [PMID 28877994]; SEC23B (IntAct) [PMID 28877994]; SEC24C (IntAct) [PMID 28877994]; SEH1L (IntAct) [PMID 28877994]; SEMA7A (IntAct) [PMID 28877994]; SEPHS1 (IntAct) [PMID 28877994]; SEPTIN2 (IntAct) [PMID 28877994]; SEPTIN7 (IntAct) [PMID 28877994]; SERPINH1 (IntAct) [PMID 28877994]; SET (IntAct) [PMID 28877994]; SETD1A (IntAct) [PMID 28877994]; SF1 (IntAct) [PMID 28877994]; SFPQ (IntAct) [PMID 28877994]; SGF29 (IntAct) [PMID 28877994]; SGTA (IntAct) [PMID 28877994]; SH2D4A (BioGRID) [PMID 35831314]; SH3GL1 (IntAct) [PMID 28877994].
DDX1 interacts with SH3KBP1 (IntAct) [PMID 28877994]; SH3RF2 (BioGRID) [PMID 24130170]; SHKBP1 (IntAct) [PMID 28877994]; SHMT2 (BioGRID) [PMID 26344197]; SIPA1L3 (IntAct) [PMID 28877994]; SLBP (IntAct) [PMID 28877994]; SMAD2 (IntAct) [PMID 20195357]; SMN1 (IntAct) [PMID 28877994]; SMN2 (IntAct) [PMID 28877994]; SMTN (IntAct) [PMID 28877994]; SNRNP70 (IntAct/BioGRID) [PMID 28877994, 29802200]; SNW1 (IntAct/BioGRID) [PMID 20467437, 28877994]; SNX9 (IntAct) [PMID 28877994]; SORBS1 (IntAct) [PMID 28877994]; SORBS2 (IntAct) [PMID 28877994]; SOX2 (BioGRID) [PMID 21280222]; SPINT1 (IntAct) [PMID 28877994]; SPOP (BioGRID) [PMID 32905556]; SPTAN1 (IntAct) [PMID 28877994]; SPTBN1 (IntAct) [PMID 28877994]; SQSTM1 (IntAct) [PMID 28877994]; SRC (IntAct) [PMID 28877994]; SRPK1 (BioGRID) [PMID 35831314]; SRRM2 (IntAct/BioGRID) [PMID 16159877, 28877994]; SRRT (IntAct) [PMID 28877994].
DDX1 interacts with SSR1 (IntAct) [PMID 28877994]; STAU1 (BioGRID) [PMID 23125841]; STIP1 (BioGRID) [PMID 33239621]; STOML2 (IntAct) [PMID 28877994]; STON2 (IntAct) [PMID 28877994]; STRIP1 (BioGRID) [PMID 22939629]; STRN (BioGRID) [PMID 22939629]; SUMO2 (BioGRID) [PMID 32786267]; SYK (IntAct/BioGRID) [PMID 32707033]; TAF1 (BIND) [PMID 12808131]; TAF15 (BioGRID) [PMID 35831314]; TARDBP (BioGRID) [PMID 35831314]; TDRD3 (BioGRID) [PMID 29395067]; TGFB1 (BioGRID) [PMID 27684187]; TGOLN2 (BioGRID) [PMID 35696571]; THOP1 (BioGRID) [PMID 35831314]; THUMPD1 (BioGRID) [PMID 26344197]; TIPARP (BioGRID) [PMID 35439318]; TMED9 (BioGRID) [PMID 22939629]; TMPO (BioGRID) [PMID 28902428]; TNIP2 (BioGRID) [PMID 27609421]; TNK1 (IntAct/BioGRID) [PMID 32707033]; TP53 (BioGRID) [PMID 31152661, 32807901]; TPR (BioGRID) [PMID 22939629]; TRIM11 (BioGRID) [PMID 34767673].
DDX1 interacts with TRIM25 (IntAct/BioGRID) [PMID 28169297, 29117863]; TRIM31 (BioGRID) [PMID 34650049]; TRIM33 (BioGRID) [PMID 36261009]; TRIM50 (BioGRID) [PMID 28431233]; TRIM67 (BioGRID) [PMID 36215168]; TRIP4 (BioGRID) [PMID 27684187]; UBAP2L (BioGRID) [PMID 29395067]; UBE2I (BioGRID) [PMID 22939629]; UBE2O (BioGRID) [PMID 36273042]; UBQLN2 (BioGRID) [PMID 30442662]; UCP3 (BioGRID) [PMID 30295819]; UFL1 (BioGRID) [PMID 32807901]; USP10 (BioGRID) [PMID 29395067]; USP11 (BioGRID) [PMID 33567341]; UXS1 (IntAct/BioGRID) [PMID 28514442]; VASP (BioGRID) [PMID 22939629]; VCAM1 (IntAct/BioGRID) [PMID 19738201, 22623428]; VCL (BIND) [PMID 15163412]; VIRMA (BioGRID) [PMID 29507755]; WDCP (BioGRID) [PMID 29395067]; WDR76 (BioGRID) [PMID 27248496, 31353912]; WEE2-AS1 (BioGRID) [PMID 36168628]; WWOX (BioGRID) [PMID 24550385]; WWP2 (BioGRID) [PMID 31048545]; XPO1 (BioGRID) [PMID 22939629].
DDX1 interacts with XYLT2 (IntAct/BioGRID) [PMID 27173435]; YAF2 (BioGRID) [PMID 27684187]; YAP1 (BioGRID) [PMID 27684187]; YBX1 (IntAct/BioGRID) [PMID 22863883, 24965446]; YBX3 (BioGRID) [PMID 22863883]; YTHDF3 (BioGRID) [PMID 29395067]; YWHAG (IntAct/BioGRID) [PMID 36931259]; YWHAH (IntAct/BioGRID) [PMID 36931259]; YWHAQ (BioGRID) [PMID 15161933]; YWHAZ (IntAct) [PMID 15161933]; ZBTB1 (BioGRID) [PMID 24657165]; ZBTB10 (BioGRID) [PMID 30629181]; ZBTB18 (IntAct) [PMID 35800763]; ZEB1 (BioGRID) [PMID 34462429]; ZFP64 (IntAct/BioGRID) [PMID 30021884]; ZFYVE21 (BioGRID) [PMID 20890123]; ZRANB1 (BioGRID) [PMID 35944360].
DDX1 is affected by manganese(2+) (IntAct) [PMID 14681455, 21311021, 24608264, 24870230].
DDX1 is in a complex with C2orf49 (IntAct/CORUM) [PMID 14681455, 21311021, 24608264, 24870230]; DDX17 (CORUM) [PMID 15531877]; DDX3X (CORUM) [PMID 15531877]; DDX5 (CORUM) [PMID 15531877]; DGCR8 (CORUM) [PMID 15531877]; DHX15 (CORUM) [PMID 15531877]; DROSHA (CORUM) [PMID 15531877]; EWSR1 (CORUM) [PMID 15531877]; FAM98A (IntAct) [PMID 14681455, 21311021, 24608264, 24870230]; FAM98B (IntAct/CORUM) [PMID 14681455, 21311021, 24608264, 24870230]; FUS (CORUM) [PMID 15531877]; HNRNPDL (CORUM) [PMID 15531877]; HNRNPH1 (CORUM) [PMID 15531877]; HNRNPM (CORUM) [PMID 15531877]; HNRNPU (CORUM) [PMID 15531877]; HNRNPUL1 (CORUM) [PMID 15531877]; ILF2 (CORUM) [PMID 15531877]; ILF3 (CORUM) [PMID 15531877]; RALY (CORUM) [PMID 15531877]; RTCB (IntAct/CORUM) [PMID 14681455, 21311021, 24608264, 24870230]; RTRAF (IntAct/CORUM) [PMID 14681455, 21311021, 24608264, 24870230]; SRPK1 (CORUM) [PMID 15531877]; TAF15 (CORUM) [PMID 15531877]; TARDBP (CORUM) [PMID 15531877]; ZBTB8OS (IntAct) [PMID 14681455, 21311021, 24608264, 24870230].